Gene list: 21169407-TableS3
Species: Homo sapiens
Database: Harmonizome dataset GeneSigDB Published Gene Signatures
Study: PMID:21169407
Link: http://genesigdb.org/genesigdb/signaturedetail.jsp?signatureId=21169407-TableS3
Set type: PubMedID
Association: gene-PubMedID associations by PubMedID of publication reporting gene signature
Measurement: association by data aggregation

Genes (90):
- OIP5 (Opa interacting protein 5)
- MIS18A (MIS18 kinetochore protein A)
- PUS7 (pseudouridine synthase 7)
- LAMB2 (laminin subunit beta 2)
- CEP55 (centrosomal protein 55)
- MTIF2 (mitochondrial translational initiation factor 2)
- MELK (maternal embryonic leucine zipper kinase)
- CDK1 (cyclin dependent kinase 1)
- WBP1L (WW domain binding protein 1 like)
- GPSM2 (G protein signaling modulator 2)
- KIF23 (kinesin family member 23)
- MSH2 (mutS homolog 2)
- HMMR (hyaluronan mediated motility receptor)
- MCM6 (minichromosome maintenance complex component 6)
- PDSS1 (decaprenyl diphosphate synthase subunit 1)
- STMN1 (stathmin 1)
- ISG20L2 (interferon stimulated exonuclease gene 20 like 2)
- IL6ST (interleukin 6 cytokine family signal transducer)
- NCAPH (non-SMC condensin I complex subunit H)
- TBC1D31 (TBC1 domain family member 31)
- MCM4 (minichromosome maintenance complex component 4)
- PAICS (phosphoribosylaminoimidazole carboxylase and phosphoribosylaminoimidazolesuccinocarboxamide synthase)
- UCK2 (uridine-cytidine kinase 2)
- DTL (denticleless E3 ubiquitin protein ligase adapter)
- KIF2C (kinesin family member 2C)
- ASPM (assembly factor for spindle microtubules)
- RACGAP1 (Rac GTPase activating protein 1)
- KIF20A (kinesin family member 20A)
- KIF15 (kinesin family member 15)
- FOXM1 (forkhead box M1)
- PTTG1 (PTTG1 regulator of sister chromatid separation, securin)
- RAD51AP1 (RAD51 associated protein 1)
- NUSAP1 (nucleolar and spindle associated protein 1)
- PCLAF (PCNA clamp associated factor)
- BIRC5 (baculoviral IAP repeat containing 5)
- PRC1 (protein regulator of cytokinesis 1)
- RAD51 (RAD51 recombinase)
- CDKN3 (cyclin dependent kinase inhibitor 3)
- CCNB1 (cyclin B1)
- TTK (TTK protein kinase)
- MAD2L1 (mitotic arrest deficient 2 like 1)
- CKS1B (CDC28 protein kinase regulatory subunit 1B)
- RCC1 (regulator of chromosome condensation 1)
- ZWINT (ZW10 interacting kinetochore protein)
- KIF11 (kinesin family member 11)
- DSCC1 (DNA replication and sister chromatid cohesion 1)
- NCAPG (non-SMC condensin I complex subunit G)
- CENPU (centromere protein U)
- SMC4 (structural maintenance of chromosomes 4)
- SKP2 (S-phase kinase associated protein 2)
- TTC13 (tetratricopeptide repeat domain 13)
- FBXO5 (F-box protein 5)
- SMC2 (structural maintenance of chromosomes 2)
- FANCI (FA complementation group I)
- CENPF (centromere protein F)
- UBE2C (ubiquitin conjugating enzyme E2 C)
- GTPBP4 (GTP binding protein 4)
- ECT2 (epithelial cell transforming 2)
- DLGAP5 (DLG associated protein 5)
- PBK (PDZ binding kinase)
- BUB1 (BUB1 mitotic checkpoint serine/threonine kinase)
- TOP2A (DNA topoisomerase II alpha)
- DBF4 (DBF4-CDC7 kinase regulatory subunit)
- NDC80 (NDC80 kinetochore complex component)
- KIF4A (kinesin family member 4A)
- TRIP13 (thyroid hormone receptor interactor 13)
- CDC20 (cell division cycle 20)
- KIF14 (kinesin family member 14)
- RRM2 (ribonucleotide reductase regulatory subunit M2)
- SPTAN1 (spectrin alpha, non-erythrocytic 1)
- CCNA2 (cyclin A2)
- ESPL1 (extra spindle pole bodies like 1, separase)
- NEK2 (NIMA related kinase 2)
- HJURP (Holliday junction recognition protein)
- CIRBP (cold inducible RNA binding protein)
- SNRPA1 (small nuclear ribonucleoprotein polypeptide A')
- RFC4 (replication factor C subunit 4)
- BUB1B (BUB1 mitotic checkpoint serine/threonine kinase B)
- HMGB2 (high mobility group box 2)
- ATAD2 (ATPase family AAA domain containing 2)
- CENPA (centromere protein A)
- IGFBP4 (insulin like growth factor binding protein 4)
- TPX2 (TPX2 microtubule nucleation factor)
- CDC7 (cell division cycle 7)
- CST3 (cystatin C)
- FEN1 (flap structure-specific endonuclease 1)
- CKS2 (CDC28 protein kinase regulatory subunit 2)
- CCNB2 (cyclin B2)
- TALDO1 (transaldolase 1)
- SPDL1 (spindle apparatus coiled-coil protein 1)
